Organism: Mus musculus
Source: RegNetwork

Targets (11):
- Il1b (interleukin 1 beta)
- Il12b (interleukin 12b)
- Tnf (tumor necrosis factor)
- Nos2 (nitric oxide synthase 2, inducible)
- Il23a (interleukin 23, alpha subunit p19)
- Jun (Jun proto-oncogene, AP-1 transcription factor subunit)
- Smad4 (SMAD family member 4)
- Il6 (interleukin 6)
- Il12a (interleukin 12a)
- Il18 (interleukin 18)
- Il1a (interleukin 1 alpha)

Regulator: Mapk8 (mitogen-activated protein kinase 8)
